GO term: iodotyrosine deiodinase activity
Species: Canis lupus familiaris
Database: Gene Ontology annotations
Description: Catalyzes the reaction: 2 iodide + L-tyrosine + 2 NADP+ = 3,5-diiodo-L-tyrosine + H+ + 2 NADPH. Note that this activity has only been demonstrated in the direction of 3-deiodination. 3-bromo-L-tyrosine and 3-chloro-L-tyrosine can also be used as substrates.
Identifier: GO:0140616
Parent terms: is a oxidoreductase activity, acting on X-H and Y-H to form an X-Y bond
Aspect: molecular function
Evidence codes: IEA electronic annotation

Genes annotated directly (1):
- IYD (iodotyrosine deiodinase): enables, IEA
